Organism: Drosophila melanogaster
Source: Alliance of Genome Resources curated wild-type expression

Genes expressed here (87):
- ab (abrupt): (embryonic stage 8, RNA in situ); (embryonic stage 7, RNA in situ)
- Act87E (Actin 87E): (embryonic stage 8, RNA in situ); (embryonic stage 7, RNA in situ)
- Adgf-A (Adenosine deaminase-related growth factor A): (embryonic stage 8, RNA in situ); (embryonic stage 7, RNA in situ)
- Alh (Alhambra): (embryonic stage 8, RNA in situ); (embryonic stage 7, RNA in situ)
- apt (apontic): (embryonic stage 8, RNA in situ); (embryonic stage 7, RNA in situ)
- bbg (big bang): (embryonic stage 7, RNA in situ); (embryonic stage 8, RNA in situ)
- bin3 (bicoid-interacting protein 3): (embryonic stage 8, RNA in situ); (embryonic stage 7, RNA in situ)
- Blimp-1 (Blimp-1): (embryonic stage 8, RNA in situ); (embryonic stage 7, RNA in situ)
- bou (boudin): (embryonic stage 7, RNA in situ); (embryonic stage 8, RNA in situ)
- bowl (brother of odd with entrails limited): (embryonic stage 8, RNA in situ); (embryonic stage 7, RNA in situ)
- Btk (Bruton tyrosine kinase): (embryonic stage 8, RNA in situ); (embryonic stage 7, RNA in situ)
- bun (bunched): (embryonic stage 7, RNA in situ); (embryonic stage 8, RNA in situ)
- CG10341 (uncharacterized protein): (embryonic stage 8, RNA in situ); (embryonic stage 7, RNA in situ)
- CG1103 (uncharacterized protein): (embryonic stage 7, RNA in situ); (embryonic stage 8, RNA in situ)
- CG12773 (uncharacterized protein): (embryonic stage 8, RNA in situ); (embryonic stage 7, RNA in situ)
- CG13912 (uncharacterized protein): (embryonic stage 7, RNA in situ); (embryonic stage 8, RNA in situ)
- CG14427 (uncharacterized protein): (embryonic stage 8, RNA in situ); (embryonic stage 7, RNA in situ)
- CG1663 (uncharacterized protein): (embryonic stage 8, RNA in situ); (embryonic stage 7, RNA in situ)
- CG3036 (uncharacterized protein): (embryonic stage 8, RNA in situ); (embryonic stage 7, RNA in situ)
- CG43394 (uncharacterized protein): (embryonic stage 7, RNA in situ); (embryonic stage 8, RNA in situ)
- CG8289 (uncharacterized protein): (embryonic stage 8, RNA in situ); (embryonic stage 7, RNA in situ)
- CG8306 (uncharacterized protein): (embryonic stage 7, RNA in situ); (embryonic stage 8, RNA in situ)
- CG8388 (uncharacterized protein): (embryonic stage 7, RNA in situ); (embryonic stage 8, RNA in situ)
- CG8468 (uncharacterized protein): (embryonic stage 8, RNA in situ); (embryonic stage 7, RNA in situ)
- CG8788 (uncharacterized protein): (embryonic stage 7, RNA in situ); (embryonic stage 8, RNA in situ)
- CG8960 (uncharacterized protein): (embryonic stage 8, RNA in situ); (embryonic stage 7, RNA in situ)
- chrb (charybde): (embryonic stage 8, RNA in situ); (embryonic stage 7, RNA in situ)
- cnc (cap-n-collar): (embryonic stage 8, RNA in situ); (embryonic stage 7, RNA in situ)
- comm (commissureless): (embryonic stage 7, RNA in situ); (embryonic stage 8, RNA in situ)
- Cpsf73 (Cleavage and polyadenylation specificity factor 73): (embryonic stage 8, RNA in situ); (embryonic stage 7, RNA in situ)
- croc (crocodile): (embryonic stage 8, RNA in situ); (embryonic stage 7, RNA in situ)
- Diap1 (Death-associated inhibitor of apoptosis 1): (embryonic stage 7, RNA in situ); (embryonic stage 8, RNA in situ)
- Doc1 (Dorsocross1): (embryonic stage 7, RNA in situ); (embryonic stage 8, RNA in situ)
- drm (drumstick): (embryonic stage 7, RNA in situ); (embryonic stage 8, RNA in situ)
- dve (defective proventriculus): (embryonic stage 7, RNA in situ); (embryonic stage 8, RNA in situ)
- emc (extra macrochaetae): (embryonic stage 8, RNA in situ); (embryonic stage 7, RNA in situ)
- exd (extradenticle): (embryonic stage 7, RNA in situ); (embryonic stage 8, RNA in situ)
- fd102C (forkhead domain 102C): (embryonic stage 7, RNA in situ); (embryonic stage 8, RNA in situ)
- fkh (fork head): (embryonic stage 8, RNA in situ); (embryonic stage 7, RNA in situ)
- for (foraging): (embryonic stage 8, RNA in situ); (embryonic stage 7, RNA in situ)
- gce (germ cell-expressed bHLH-PAS): (embryonic stage 8, RNA in situ); (embryonic stage 7, RNA in situ)
- grnd (grindelwald): (embryonic stage 8, RNA in situ); (embryonic stage 7, RNA in situ)
- hkb (huckebein): (embryonic stage 8, RNA in situ); (embryonic stage 7, RNA in situ)
- ImpE2 (Ecdysone-inducible gene E2): (embryonic stage 7, RNA in situ); (embryonic stage 8, RNA in situ)
- janA (janus A): (embryonic stage 7, RNA in situ); (embryonic stage 8, RNA in situ)
- kni (knirps): (embryonic stage 8, RNA in situ); (embryonic stage 7, RNA in situ)
- knrl (knirps-like): (embryonic stage 8, RNA in situ); (embryonic stage 7, RNA in situ)
- lab (labial): (embryonic stage 7, RNA in situ); (embryonic stage 8, RNA in situ)
- Mes2 (Mesoderm-expressed 2): (embryonic stage 7, RNA in situ); (embryonic stage 8, RNA in situ)
- milt (milton): (embryonic stage 7, RNA in situ); (embryonic stage 8, RNA in situ)
- mirr (mirror): (embryonic stage 8, RNA in situ); (embryonic stage 7, RNA in situ)
- Myc (Myc): (embryonic stage 8, RNA in situ); (embryonic stage 7, RNA in situ)
- nclb (no child left behind): (embryonic stage 7, RNA in situ); (embryonic stage 8, RNA in situ)
- neur (neuralized): (embryonic stage 7, RNA in situ); (embryonic stage 8, RNA in situ)
- noc (no ocelli): (embryonic stage 8, RNA in situ); (embryonic stage 7, RNA in situ)
- odd (odd skipped): (embryonic stage 7, RNA in situ); (embryonic stage 8, RNA in situ)
- Ogdh (Oxoglutarate dehydrogenase): (embryonic stage 8, RNA in situ); (embryonic stage 7, RNA in situ)
- Optix (optix): (embryonic stage 7, RNA in situ); (embryonic stage 8, RNA in situ)
- p130CAS (p130CAS): (embryonic stage 8, RNA in situ); (embryonic stage 7, RNA in situ)
- Pepck1 (Phosphoenolpyruvate carboxykinase 1): (embryonic stage 7, RNA in situ); (embryonic stage 8, RNA in situ)
- pnt (pointed): (embryonic stage 8, RNA in situ); (embryonic stage 7, RNA in situ)
- porin (porin): (embryonic stage 7, RNA in situ); (embryonic stage 8, RNA in situ)
- RanGAP (Ran GTPase activating protein): (embryonic stage 7, RNA in situ); (embryonic stage 8, RNA in situ)
- rdx (roadkill): (embryonic stage 7, RNA in situ); (embryonic stage 8, RNA in situ)
- Rel (Relish): (embryonic stage 8, RNA in situ); (embryonic stage 7, RNA in situ)
- rib (ribbon): (embryonic stage 8, RNA in situ); (embryonic stage 7, RNA in situ)
- RnpS1 (RNA-binding protein S1): (embryonic stage 7, RNA in situ); (embryonic stage 8, RNA in situ)
- row (relative of woc): (embryonic stage 7, RNA in situ); (embryonic stage 8, RNA in situ)
- rpr (reaper): (embryonic stage 7, RNA in situ); (embryonic stage 8, RNA in situ)
- rump (rumpelstiltskin): (embryonic stage 7, RNA in situ); (embryonic stage 8, RNA in situ)
- ry (rosy): (embryonic stage 7, RNA in situ); (embryonic stage 8, RNA in situ)
- sala (spalt-adjacent): (embryonic stage 8, RNA in situ); (embryonic stage 7, RNA in situ)
- Sec61beta (Sec61 beta subunit): (embryonic stage 7, RNA in situ); (embryonic stage 8, RNA in situ)
- Septin5 (Septin 5): (embryonic stage 7, RNA in situ); (embryonic stage 8, RNA in situ)
- shg (shotgun): (embryonic stage 8, RNA in situ); (embryonic stage 7, RNA in situ)
- Shrm (Shroom): (embryonic stage 7, RNA in situ); (embryonic stage 8, RNA in situ)
- SNCF (SoxNeuro Co-Factor): (embryonic stage 7, RNA in situ); (embryonic stage 8, RNA in situ)
- so (sine oculis): (embryonic stage 7, RNA in situ); (embryonic stage 8, RNA in situ)
- sob (sister of odd and bowl): (embryonic stage 7, RNA in situ); (embryonic stage 8, RNA in situ)
- step (steppke): (embryonic stage 7, RNA in situ); (embryonic stage 8, RNA in situ)
- term (terminus): (embryonic stage 7, RNA in situ); (embryonic stage 8, RNA in situ)
- TfIIFalpha (Transcription factor IIFalpha): (embryonic stage 8, RNA in situ); (embryonic stage 7, RNA in situ)
- tin (tinman): (embryonic stage 8, RNA in situ); (embryonic stage 7, RNA in situ)
- trn (tartan): (embryonic stage 8, RNA in situ); (embryonic stage 7, RNA in situ)
- Vdup1 (Vitamin D[[3]] up-regulated protein 1): (embryonic stage 7, RNA in situ); (embryonic stage 8, RNA in situ)
- wg (wingless): (embryonic stage 7, RNA in situ); (embryonic stage 8, RNA in situ)
- Wnt4 (Wnt oncogene analog 4): (embryonic stage 7, RNA in situ); (embryonic stage 8, RNA in situ)

Further genes annotated to more specific terms (22):
- Awh (Arrowhead)
- bab2 (bric a brac 2)
- caup (caupolican)
- CG12104 (uncharacterized protein)
- CHES-1-like (Checkpoint suppressor 1-like)
- ckn (caskin)
- dpp (decapentaplegic)
- gsb (gooseberry)
- gt (giant)
- hry (hairy)
- kn (knot)
- Lac (Lachesin)
- Lim1 (LIM homeobox 1)
- Meltrin (meltrin)
- mid (midline)
- Poxm (Pox meso)
- pxb (pxb)
- scb (scab)
- sktl (skittles)
- sna (snail)
- Tsp (Thrombospondin)
- twi (twist)

Structure: foregut anlage
Anlage of the embryonic foregut.
Identifier: FBbt:00005431
Parent terms: is a developing embryonic structure; is a anlage; part of anterior ectoderm
Child terms with annotated genes: hypopharynx anlage (15); esophagus anlage (4); stomatogastric nervous system anlage (1); proventriculus anlage (8)
